# negative regulation of axon extension involved in axon guidance

Organism: Homo sapiens
Source: miEAA, miRPathDB GO Biological process mature

microRNAs (1):
- hsa-miR-218-5p
